Organism: Caenorhabditis elegans
Source: Gene Ontology annotations
Aspect: molecular function
Evidence codes: IBA biological aspect of ancestor; IDA direct assay; IEA electronic annotation

Genes annotated directly (2):
- crn-1: enables, IBA; IEA
- slx-1: contributes to, IDA PMID:22927825 | enables, IEA

Genes annotated directly: enables, IBA (5):
gen-1, fan-1, C27H6.9, exo-1, dna-2

GO term: 5'-flap endonuclease activity
Catalysis of the cleavage of a 5' flap structure in DNA, but not other DNA structures; processes the 5' ends of Okazaki fragments in lagging strand DNA synthesis.
Identifier: GO:0017108
Synonyms: 5' flap endonuclease activity
Parent terms: is a DNA endonuclease activity, producing 5'-phosphomonoesters; is a flap endonuclease activity
